Organism: Saccharomyces cerevisiae
Source: YeastEnrichr library GO Cellular Component 2018
Set type: genes annotated to a Gene Ontology cellular component

Genes (21):
CAC2 CBF1 CDC7 CSM1 DBF4 DCC1 FUN30 GCN5 HIR1 HRR25 KRE28 PLC1 PSH1 RLF2 RTS1 SGO1 SLD3 SLD7 SLX5 YCS4 ZIP1

Gene set: chromosome, centromeric region (GO:0000775)
